# ZNF354A (zinc finger protein 354A)

Organism: Homo sapiens
Source: ChEA3 tissue library, circulatory
Content: genes co-expressed with the factor in samples of this tissue

Co-expressed genes (300):
DNAJC2, RSL1D1, PALB2, NOL7, OVGP1, RBBP6, UPF3B, SLC15A3, E2F6, RAB5A, PATL1, ZFR, CDV3, GGNBP2, BRD7, CCDC47, SNAPC1, KCMF1, BRAP, RPF1, RTP4, BRD2, AMH, ZNF600, IDI2,
AKAP17A, CEBPZ, HERC5, THUMPD2, MROH8, LTA, USP36, N4BP1, PITPNA, NEURL3, ZC3H15, CEBPG, PNN, TSGA10, SNW1, GPN2, ENDOU, OASL, NUB1, CDC42EP1, RRH, SHLD3, RSPH4A, CCDC59, MPHOSPH10,
EPSTI1, FCF1P2, ARPC5L, LYAR, IFIH1, BTC, MPL, IRF5, IFI16, UBE2D2, RSAD2, LRIT3, ATF4, RIGI, MC5R, HLA-DOB, ISG15, RBM34, NLRP9, EIF5, TEKT1, TAF4B, CYP27B1, BAZ1A, CMPK2,
PRPF40A, MIS12, FUT5, CEACAM20, SLU7, CCDC174, SLC12A7, IWS1, TMIE, RP4-641G12.3, NUFIP1, PNPT1, SLC25A28, SLC8A2, SQSTM1, GADD45A, NMI, LRRFIP1P1, RNF114, PPP1R15A, ESF1, SMTNL1, C18ORF21, TERF2IP, ACR,
IFITM1, TRPM1, IRF7, SAFB2, SUPV3L1, RP11-302B13.1, GTPBP4, CWC22, ZNF296, GDF15, ZNF222, HERC6, OR2K2, SCAF4, UNC5CL, SURF6, ATP2B3, RMC1, SHFL, DCLRE1CP1, DNTTIP2, SLTM, AMZ2P1, TTLL6, MX1,
OR7E115P, SMIM23, EPHA8, RP11-1277A3.2, SP110, SAMD9, BTG3, NKRF, AL592183.1, YTHDF2, DASS-161H22.6, ETV7, EIF2A, RNMT, DDX60L, SLC31A1P1, SRP72, ATXN2L, NHLH1, SRMS, ERN1, SLC3A2, EIF1, TBK1, NLGN3,
TIMM9, GPR142, IFIT3, SMN1, ZRSR2P1, EIF3J, RP9, RP11-113K21.3, GPATCH1, SP6, EPHA2, RRN3, MIA-RAB4B, PLAC8L1, DENND4B, CLASRP, CIZ1, VWA3A, OOSP1, WDR75, SH2D4B, GOLGA6B, PDCD2L, CEP63, METTL5,
USP18, GTF2H1, ZNF384, NXF5, FUT7, ELF1, CCAR1, KMT5B, PPP2R3C, VIP, BRIX1, TAP2, RELA, GOLGA7B, IFIT5, TAX1BP1, GUCA1B, ORMDL1, MAFG, NSUN2, CRYGS, OGFR, GPATCH4, IFIT1, OAS2,
FAM194C, LARP7, ACHE, SPMIP4, TRIM22, TRIM14, C16orf96, LY6G6C, LAP3, YRDC, AGAP6, EN2, HELZ2, SFSWAP, UBA2, NACA, OVOL1, CCDC112, GNL3, IFI6, DDIT3, TDG, DDX60, TRIM25, CWC27,
GAL3ST1, C16orf46, CLDN6, HMGB1P3, NOL8, RP11-55J15.2, MX2, FBXO39, LRIF1, NOP58, OAS1, ZC3H7A, ATF3, DTX3L, MTERF3, DDX21, RYBP, OAS3, TAB2, DIMT1, PAIP1, RELB, ABCB11, SMC3, CD274,
LLNLR-304A6.2, ASPRV1, RPS8, DHX58, RP11-2C24.5, HSD17B3, ISG20, SLC25A33, LGALS9, UBE2FP3, BHLHA15, RDH12, CORO7-PAM16, U2SURP, UBE2Q1, PSMB8, CGRRF1, HSF5, CLTRN, BTF3, DDX59, TAP1, STRN4, TRIP4, GJB5,
IQCB1, UBXN4, RIPK1, TFB2M, PTCD1, BATF2, DDX50, GJB4, VPS37C, ZNF146, REM2, RP11-694I15.7, FAM110A, TCERG1, RPL4, RP11-428P16.2, CSRNP1, RP11-284B18.3, STX11, RHEB, MAJIN, RPS20P23, PRPF38B, RIOK3, SLC10A5
